Organism: Homo sapiens
Source: Harmonizome dataset GO Biological Process Annotations 2025
Set type: biological process
Association: gene-biological process associations from curated gene annotations
Measurement: association by literature curation

Genes (9):
SPAST, TWNK, MAT2A, YME1L1, LRRC8A, UGDH, LRRC8C, LETM1, LRRC8D

Set: protein hexamerization
The formation of a protein hexamer, a macromolecular structure consisting of six noncovalently associated identical or nonidentical subunits. (Gene Ontology, GO_0034214)
Link: http://amigo.geneontology.org/amigo/term/GO:0034214
